Gene set: increased tumor necrosis factor secretion
Species: Mus musculus (genes given as human orthologs)
Database: Harmonizome dataset MPO Gene-Phenotype Associations
Description: increase in the production or release of a serum glycoprotein produced by activated macrophages and NK cells and involved in initiating local inflammatory responses, particularly by its action on the endothelium of local blood vessels; its actions result in increased vascular permeability and induction of expression of adhesion molecules on the endothelium (Mammalian Phenotype Ontology, MP_0008560)
Link: http://www.informatics.jax.org/searches/Phat.cgi?id=MP:0008560
Set type: phenotype
Association: gene-phenotype associations from phenotyping studies of knockout mice
Measurement: association by various assays depending on phenotype

Genes (83):
PYCARD LPAR2 PTPN2 NCKAP1L TBK1 ADRB2 STX11 SOD3 FOS CCR4 CCR2 NFKB2 PBK HIF1A FYN RC3H2 TIMP3 LGALS3 CBLB PRF1 SOCS2 SSTR4 TNFRSF10A ARRB2 CLEC4D
B2M RABGEF1 MGAT5 HSF1 B3GNT2 GNAI2 TIMD4 B3GNT6 TNIP1 TANK CD44 IFNB1 ASH1L PTGS2 LGALS3BP CD200R1 CCR1 UNC93B1 IDO1 TREML1 MMP28 MERTK TRAFD1 BPIFA1 DMD
NFIL3 GPR34 MAP4K1 GFI1 TNF TRIM27 TIPE2 PIK3CG CD274 GRN SYK UACA POMC ZC3H12A CLEC6A CD300A SIT1 ADORA2B NLRC3 STK17B AIRE IRAK3 TAX1BP1 SERPINB1 AIM2
APOE IFNGR1 NCOA3 TRPV1 MUC2 DUSP10 DUSP1 DUSP4
